# increased neuroblastoma incidence

Organism: Mus musculus
Source: Mouse Genome Informatics, Mammalian Phenotype annotations of single-gene genotypes

greater than the expected number of a malignant neoplasm characterized by immature nerve cells of embryonic type, occurring in a specific population in a given time period

Genes whose perturbation gives this phenotype (1):
- Htatip2 (HIV-1 Tat interactive protein 2): Htatip2<tm1Hx>/Htatip2<+> PMID:14695192

Identifier: MP:0002039
Parent terms: is a increased blastoma incidence; is a increased nervous system tumor incidence
